Organism: Canis lupus familiaris
Source: Gene Ontology annotations
Aspect: molecular function
Evidence codes: IEA electronic annotation

Genes annotated directly (1):
- RFK: enables, IEA

GO term: riboflavin kinase activity
Catalysis of the reaction: ATP + riboflavin = ADP + FMN + 2 H+.
Identifier: GO:0008531
Parent terms: is a kinase activity; is a phosphotransferase activity, alcohol group as acceptor
